Organism: Homo sapiens
Source: ChEA3 tissue library, pancreas
Content: genes co-expressed with the factor in samples of this tissue

Co-expressed genes (300):
CENPC AC026348.1 TMF1 MCPH1 SFMBT1 BCLAF1 ZBTB43 ODR4 RGS17P1 GGNBP2 RPS4XP5 ERCC6L2 SLC4A1AP ZNF396 WFDC11 POLK ANKRD12 EVI5 PA2G4P4 RP11-213G2.3 CYP46A1 SMC5 BTBD8 RP11-2H8.4 ZNF441
PIBF1 SREK1 DBR1 CCDC186 ZNF644 IFT74 ARID4B PPIG RUFY2 CEP85L ZNF136 RP11-142L1.3 CEP350 CIBAR2 RPGR BMS1P4 RB1CC1 AC107081.1 HBP1 PHIP ZNF480 SRP72P2 AC023283.1 IFT88 REV1
DNTTIP2 ITSN2 MSH3 ZNF823 RP11-526A4.1 PPIL4 ZMYM5 TAX1BP1 ZNF565 TAS2R64P ZIM2 ZNF658 SHPRH ZNF148 IQCF3 CTD-2525I3.8 FER TGS1 KLHL32 ZNF433 BDP1 USP15 ZNF292 SLTM EPC1
PON3 ZNF552 LRRC70 JHY ZNF410 NSRP1 RFK GOLGA4 C6orf58 VPS13B PCF11 C1GALT1 THAP6 PACRGL PNPLA8 DNAH7 DNAJB14 RP11-739N20.3 TSGA10 JMJD1C RUNDC1 UTP23 THUMPD2 NIPBL ARID4A
GPBP1 LRRN3 AC008914.1 CAPZA2 IFT54 KIF16B AC007347.1 NOSTRIN ZNF398 ZNF559 CFAP210 CPLX4 BRD10 NOL8 AK9 TRIM4 LCA5 SPATA7 MRAP2 SLC9C2 AC067945.3 TTF1 RP11-453N18.1 OR7A5 RP11-452K12.6
SCAPER CEP83 ZNF451 TAS2R18P USP8 KIF27 LRRFIP1P1 CHRM3 OR6K1P RSBN1 AL138479.3 PHF20L1 RP11-115C21.4 PLCB4 HMGB1P17 RP11-357G3.2 CFAP44 ROCK1 SGK3 RP11-568K15.1 AL596220.1 MISO1 AC016582.2 SEPTIN7P6 HAUS3
LRRC9 AC131263.1 CDC73 INSL6 GCC2 BAZ2B USP33 PHF3 CIRSR ZNF800 DYNLT3 PHB1P12 RP11-26J3.4 LRP2BP SRFBP1 CCDC171 KAT6B RPSAP6 AP002962.1 CCDC83 FNDC9 SPATS1 RPL7L1P3 CFAP141 AL049758.2
POU5F2 SP4 UPRT PHB1P7 NECTIN4-AS1 CTB-16J4.1 LARP1B PGGT1B RP5-1059H15.1 ZNF24 CCDC181 BEST2 ZNF280D OR6M1 MOAP1 ZNF350 TRIP11 KCTD9P4 STAT4 AL132640.1 CCDC66 TSHB RP11-40C6.2 RALYL VPS26BP1
CTBP2P8 GPRIN3 PRMT9 ENPP7P5 RP11-29B11.5 UOX ABHD17B RLF RO60 RP11-14I17.1 RP11-166O4.4 KIF3A WHAMM CEP290 OR4A14P GPR183 RSRC2 RP11-307F22.2 AC159540.14 RP11-556O9.3 ZNF570 DRC9 RP1-95L4.3 GGNBP1 AC114812.9
CDCA4P4 CTC-429C10.7 ZNF700 R3HCC1L PTMAP1 CTB-113I20.1 KCTD9P1 RP11-635N19.2 RP11-517B11.6 CCNJP2 GARIN6 RP11-493G17.4 TTLL8 RP11-678L1.1 ATP6V1G1P4 RP11-147I3.1 MTRF1L SRP68P3 RP11-11M20.2 RAB11FIP2 YTHDC1 MIX23P1 IGKV1-12 OR52I2 IPPK
FOXP1 RP11-223J15.2 TOGARAM1 RP11-30B1.1 CLCP2 RP11-532F6.2 TPRXL CLLU1 FGF20 BRWD1 PDS5B SPAG11B CTD-2552B11.3 RPL12P11 SNX2 ZNF622 PCM1 NRBF2 MRPS15P1 RP11-93M12.1 TXNDC8 RP11-478C1.8 ZNF432 CUL4AP1 RP11-467J12.2
DIAPH2 CTD-2272G21.3 RP11-342L8.2 OR5BE1P RPL7L1P1 THOC1 EIF4E2P2 LARP7P2 ZNF439 AL365202.1 RP11-208G20.3 RP11-337C18.4 RP11-757C15.4 RP11-79L9.2 AC087392.1 PDHA1P1 SECISBP2L NEK1 XX-CR54.1 NECAP1P2 HSD17B7P1 CDC37L1 RBMS2P1 CH17-38B12.4 CTC-523E23.10

Transcription factor: TOPORS (TOP1 binding arginine/serine rich protein, E3 ubiquitin ligase)
